Organism: Homo sapiens
Source: Harmonizome dataset GO Cellular Component Annotations 2025
Set type: cellular component
Association: gene-cellular component associations from curated gene annotations
Measurement: association by literature curation

Genes (7):
KDELR1, KDELR2, KDELR3, TMED10, TMED2, VMA12, VMA22

Gene list: COPI-coated vesicle
A vesicle with a coat formed of the COPI coat complex proteins. COPI-coated vesicles are found associated with Golgi membranes at steady state, are involved in Golgi to endoplasmic reticulum (retrograde) vesicle transport, and possibly also in intra-Golgi transport. (Gene Ontology, GO_0030137)
Link: http://amigo.geneontology.org/amigo/term/GO:0030137
